Organism: Gallus gallus
Source: Gene Ontology annotations
Aspect: biological process
Evidence codes: IEA electronic annotation; ISS sequence or structural similarity

Genes annotated directly (3):
- MYOC (myocilin): involved in, IEA
- NRCAM (neuronal cell adhesion molecule): involved in, IEA; ISS
- SCLT1 (sodium channel and clathrin linker 1): involved in, IEA

GO term: clustering of voltage-gated sodium channels
The process in which voltage-gated sodium channels become localized together in high densities. In animals, nodes of Ranvier differ dramatically from internodal axonal regions in very high densities of voltage-dependent sodium (Nav) channels responsible for the rapid, inward ionic currents that produce membrane depolarization.
Identifier: GO:0045162
Synonyms: clustering of voltage gated sodium channels; clustering of voltage-dependent sodium channels; Nav channel clustering; voltage-gated sodium channel clustering
Parent terms: is a neuronal ion channel clustering
